Gene set: regulation of acute inflammatory response
Species: Homo sapiens
Database: Harmonizome dataset GO Biological Process Annotations 2025
Description: Any process that modulates the frequency, rate, or extent of an acute inflammatory response. (Gene Ontology, GO_0002673)
Link: http://amigo.geneontology.org/amigo/term/GO:0002673
Set type: biological process
Association: gene-biological process associations from curated gene annotations
Measurement: association by literature curation

Genes (19):
- PTGES (prostaglandin E synthase)
- OSMR (oncostatin M receptor)
- CCM2 (CCM2 scaffold protein)
- CREB3L3 (cAMP responsive element binding protein 3 like 3)
- ADAM8 (ADAM metallopeptidase domain 8)
- F12 (coagulation factor XII)
- GSTP1 (glutathione S-transferase pi 1)
- INS (insulin)
- DNASE1 (deoxyribonuclease 1)
- APCS (amyloid P component, serum)
- PLA2G2D (phospholipase A2 group IID)
- KLKB1 (kallikrein B1)
- NLRP3 (NLR family pyrin domain containing 3)
- DNASE1L3 (deoxyribonuclease 1L3)
- IL6ST (interleukin 6 cytokine family signal transducer)
- C2CD4B (C2 calcium dependent domain containing 4B)
- C2CD4A (C2 calcium dependent domain containing 4A)
- FFAR2 (free fatty acid receptor 2)
- IL6 (interleukin 6)
